Organism: Homo sapiens
Source: Rat Genome Database disease ontology annotations
Evidence codes: IAGP association of genotype and phenotype; ISS sequence or structural similarity

Genes annotated directly (1):
- PIBF1 (progesterone immunomodulatory binding factor 1): IAGP from ClinVar; IAGP from OMIM; IAGP from ClinVar PMID:25741868; 3 more

Disease: Joubert syndrome 33
A Joubert syndrome that has material basis in homozygous or compound heterozygous mutation in the PIBF1 gene on chromosome 13q21.
Identifier: DOID:0080279
Synonyms: JBTS33; PIBF1-RELATED CONDITION
Parent terms: is a Joubert syndrome
